Relations of Saccharomyces cerevisiae GCN1 in curated interaction databases, through Pathway Commons

GCN1 interacts with ADH1 (IntAct) [PMID 16429126]; ARF1 (IntAct) [PMID 16429126]; CCR4 (IntAct/BioGRID) [PMID 11805826, 16429126]; CCT4 (IntAct) [PMID 16429126, 19536198]; CCT6 (IntAct) [PMID 16429126]; CCT8 (IntAct) [PMID 16429126]; COG8 (IntAct) [PMID 16429126]; DNM1 (IntAct) [PMID 16429126]; ECM1 (IntAct/BioGRID) [PMID 11805826, 16429126]; FAS1 (IntAct) [PMID 16429126]; GGA2 (IntAct/BioGRID) [PMID 11805826, 16429126]; GPT2 (IntAct) [PMID 16429126]; ICE2 (IntAct) [PMID 16429126]; IDH2 (IntAct/BioGRID) [PMID 16429126]; MDN1 (IntAct) [PMID 16429126]; MON2 (IntAct) [PMID 16429126]; MRPL22 (IntAct) [PMID 16429126]; MSH3 (IntAct) [PMID 16429126]; NAB2 (BioGRID) [PMID 19840948]; NOP58 (IntAct) [PMID 16429126]; NPR1 (IntAct) [PMID 16429126]; NUS1 (IntAct/BioGRID) [PMID 11805837]; OLA1 (IntAct/BioGRID) [PMID 16429126]; PHB2 (IntAct) [PMID 16429126]; RNR1 (IntAct) [PMID 16429126].
GCN1 interacts with RPL18A (IntAct) [PMID 16429126]; RPL30 (IntAct) [PMID 16429126]; RPL39 (IntAct) [PMID 22404850]; RPN1 (IntAct/BioGRID) [PMID 16429126, 18757749]; RPN2 (IntAct) [PMID 16429126]; RPS3 (IntAct/BioGRID) [PMID 16429126]; RPS5 (IntAct) [PMID 16429126]; SHQ1 (IntAct) [PMID 16429126]; SMC3 (IntAct/BioGRID) [PMID 11805826, 16429126]; SMC5 (IntAct) [PMID 14690591]; SRP68 (IntAct) [PMID 16429126]; SSA1 (IntAct/BioGRID) [PMID 19536198, 22940862, 23217712]; SSA2 (IntAct/BioGRID) [PMID 16429126, 19536198, 22940862]; TIF1 (IntAct) [PMID 16429126]; TOM1 (IntAct/BioGRID) [PMID 16429126, 27552055]; TPM2 (IntAct/BioGRID) [PMID 18467557]; TRP2 (IntAct) [PMID 16429126]; TRP3 (IntAct) [PMID 16429126]; UTP15 (IntAct) [PMID 16429126]; UTP23 (IntAct) [PMID 16429126].